Relations of Homo sapiens UBL7 in curated interaction databases, through Pathway Commons

UBL7 interacts with AHCYL1 (BioGRID) [PMID 22939629]; AMY1A (IntAct/BioGRID) [PMID 26186194, 28514442, 33961781]; AMY1B (IntAct/BioGRID) [PMID 26186194, 28514442, 33961781]; AMY1C (IntAct/BioGRID) [PMID 26186194, 28514442, 33961781]; AP1G1 (IntAct/BioGRID) [PMID 25416956, 32296183]; BAG6 (BIND/IntAct/HPRD) [PMID 14667819]; CAPN7 (IntAct/BioGRID) [PMID 25416956]; CAPZB (BioGRID) [PMID 26344197]; CD4 (IntAct/BioGRID) [PMID 21988832]; CDKN2A (IntAct/BioGRID) [PMID 27229929]; CLIC2 (BioGRID) [PMID 35831314]; CLUH (BioGRID) [PMID 26344197]; DCUN1D5 (BioGRID) [PMID 26344197]; DCX (BioGRID) [PMID 33961781]; DDX3X (BioGRID) [PMID 26344197]; DIAPH1 (BioGRID) [PMID 26344197]; ERCC1 (IntAct/BioGRID/HPRD) [PMID 16189514, 25416956, 25910212]; ESRRG (IntAct/BioGRID) [PMID 32296183]; FBXW11 (BioGRID) [PMID 25515538]; GMCL2 (BioGRID) [PMID 33961781]; HDAC6 (IntAct/BioGRID) [PMID 26186194, 28514442, 33961781]; HNF4A (BIND) [PMID 14988562]; HSPA4L (BioGRID) [PMID 26344197]; HSPA5 (BioGRID) [PMID 26344197]; IDH1 (IntAct/BioGRID) [PMID 27229929].
UBL7 interacts with IMPDH1 (BioGRID) [PMID 26344197]; KDELR1 (IntAct/BioGRID) [PMID 28514442, 33961781]; LRRC73 (BioGRID) [PMID 33961781]; MFHAS1 (IntAct/BioGRID) [PMID 29513927]; MYBPH (IntAct/BioGRID) [PMID 23414517]; NEDD8 (IntAct/BioGRID) [PMID 30659753]; OR2G6 (BioGRID) [PMID 33961781]; OR7A5 (BioGRID) [PMID 33961781]; PIR (BioGRID) [PMID 22939629]; PPM1B (BioGRID) [PMID 22939629]; PPP1R14C (BioGRID) [PMID 22939629]; PRKN (BioGRID) [PMID 35256949]; PSME1 (BioGRID) [PMID 22939629]; PTEN (BioGRID) [PMID 30631154]; RAD23A (IntAct/BioGRID/HPRD) [PMID 16189514]; RAD23B (IntAct/BioGRID) [PMID 28514442, 33961781]; RXRB (IntAct/BioGRID) [PMID 26871637]; SH3GLB1 (IntAct/BioGRID) [PMID 23414517]; SNF8 (BioGRID) [PMID 26344197]; TLN2 (BioGRID) [PMID 26344197]; TTC9C (BioGRID) [PMID 22939629]; TWF2 (BioGRID) [PMID 22939629]; UBB (IntAct/BioGRID) [PMID 26186194, 28514442, 33961781]; UBC (IntAct/BioGRID) [PMID 16731964, 19285159, 28190767, 30659753, 31699778]; UBE2D1 (BioGRID) [PMID 22939629].
UBL7 interacts with UBE4B (IntAct/BioGRID) [PMID 22863883, 22939629, 26186194, 28514442, 33961781]; UBQLN1 (BioGRID) [PMID 22939629]; UBQLN2 (BioGRID) [PMID 22939629, 33277362]; UCHL3 (BioGRID) [PMID 22939629]; UPF1 (BioGRID) [PMID 26344197]; USP34 (BioGRID) [PMID 22939629]; USP9X (BioGRID) [PMID 22939629]; VBP1 (IntAct/BioGRID) [PMID 25416956, 28514442, 32296183, 33961781]; VCP (IntAct/BioGRID) [PMID 28514442, 33961781]; VPS29 (BioGRID) [PMID 22939629]; WWP2 (BioGRID) [PMID 35331737]; ZNRD2 (BioGRID) [PMID 22939629]; ZPR1 (BioGRID) [PMID 22939629]; ZRANB2 (BioGRID) [PMID 22939629]; ZYX (BioGRID) [PMID 22939629].